Organism: Homo sapiens
Source: Enrichr library Rare Diseases GeneRIF Gene Lists
Set type: genes associated with a disease
Resource: https://www.ncbi.nlm.nih.gov/gene/about-generif

Genes (114):
LEP, DAZ4, DAZL, CCNA1, SPATA16, ALDH1A2, BRD3, PGAM1, LEPR, AZF1, FGF9, ECM1, ETV5, BRD2, SPMIP6, PIWIL2, TEX55, ESR1, SYCP3, SPATA12, NR0B1, AMHR2, IL1RN, PLK4, NDRG2,
NODAL, CYP19A1, GLI3, FASLG, AR, IL1B, ACVR1B, TSPY1, NR5A1, SPATA22, BMP4, SPATA9, MIR133B, PRPS2, GAPDHS, ACR, DAZ3, ACVR2B, SIN3A, SMAD2, BRD4, PABPC1, ING2, PABPC3, RBMXL2,
CFTR, GNAS, RAD21L1, DAZ1, KATNB1, AVEN, INHA, TERT, AMH, KNL1, USP26, CDY1, INHBB, DMRT1, ESX1, NPHS2, CASP9, SPATA17, FSHR, TEX101, DKKL1, CDY2A, NXF2, KIT, MND1,
LRWD1, CLDN11, KCNE1, KHDRBS1, PABPC1L, HSPA2, HSPB1, KCNQ1, KDM3A, CYP2R1, TDRD3, RHOB, HSFY1, LAMB2, OVOL2, BIRC5, HNRNPL, DDX4, DAZ2, CDC25A, SEPTIN12, DICER1, IL1A, RBMY1A1, DDR1,
TSC22D3, BMP2, TGFBR2, PGR, KITLG, SOX9, CASP3, ACVR1C, DDX3Y, GAPDH, EGFR, HENMT1, BRDT, PIWIL1

Gene set: Sertoli cell-only syndrome
